Organism: Canis lupus familiaris
Source: Gene Ontology annotations
Aspect: biological process
Evidence codes: IEA electronic annotation

Genes annotated directly (3):
- SPI1 (Spi-1 proto-oncogene): involved in, IEA
- CSF1R (colony stimulating factor 1 receptor): involved in, IEA
- RUNX1 (RUNX family transcription factor 1): involved in, IEA

Further genes annotated to more specific terms (55):
CAMK4 CEBPE TCTA EFNA2 SBNO2 KIT DCSTAMP ARID3C OSCAR JAGN1 ATP6AP1 GATA3 BATF CSF1 CCR7 IL15 IL31RA P2RX5 PIR ITGA9 QKI CCN4 MYH9 OSTM1 F2RL1
SRP54 LBR UCP2 BMP4 CSF3 OCSTAMP ITGB1 TYROBP GPR183 IL33 GATA2 VPS54 EPHA2 GLO1 NRROS IFNG CD4 GATA1 TNFRSF11A CLPB LEF1 SH3PXD2A VEGFA BATF3 STAT5A
DHRS2 CSF2 KDM1A FARP2 NR3C1

GO term: myeloid leukocyte differentiation
The process in which a relatively unspecialized myeloid precursor cell acquires the specialized features of any cell of the myeloid leukocyte lineage.
Identifier: GO:0002573
Synonyms: myeloid leucocyte differentiation
Parent terms: is a leukocyte differentiation; is a myeloid cell differentiation
Child terms with annotated genes: monocyte differentiation (5); macrophage differentiation (15); osteoclast differentiation (21); granulocyte differentiation (10); myeloid dendritic cell differentiation (6); mast cell differentiation (1); mature conventional dendritic cell differentiation (2)
